Gene set: Pericyte Cell Of bladder - Urinary Bladder
Species: Homo sapiens
Database: Enrichr library HuBMAP ASCTplusB augmented 2022
Set type: marker genes of a cell type
Resource: https://hubmapconsortium.github.io/ccf-asct-reporter/

Genes (102):
ABCA6, ABCC9, ACTA2-AS1, ACVRL1, ADGRD1, ADH1B, APOBEC2, APOL4, ARHGAP15, ASPA, B4GALNT2, BEST1, C1QTNF7, C1S, CBLB, CCDC125, CD180, CD22, CD300A, CD36, CD38, CLK1, CLN5, COL15A1, CPQ,
CREBRF, CSF2RB, CSPG4P11, CTLA4, CYTH4, DCN, DIPK2B, DMD, DNAH1, ECM2, EEF1AKMT3, EFCAB5, EMCN, FAM13A, FAM151B, FCF1P5, FGL2, FOLH1, FOLR2, GIMAP6, GPR83, GSTM2, HNRNPA1P54, IL11RA, IL16,
IL33, ITPR1, KYNU, LAIR1, LRRC25, LYVE1, METTL25, MNDA, MS4A6A, MSR1, NAIP, NCKAP1L, NPAP1, OLFML1, PCDH12, PCOLCE, PLN, PLVAP, PLXDC1, PMP2, RAB7B, RDH16, RP11-646I6.3, RP11-705C15.2, SCAND2P,
SCN3B, SCN7A, SERPINB10, SFRP4, SHC4, SLC11A1, SORBS1, SOX6, SULT1E1, SV2C, TBX4, TLR7, TMEM168, TNS1, TNS2, TPPP3, TSHZ2, TTLL3, UBAP1L, UBE2Q2P2, WFDC1, WHAMMP2, XAF1, ZCWPW2, ZNF624,
ZNF846, ZSCAN5A
